Transcription factor: ZNF426 (zinc finger protein 426)
Species: Homo sapiens
Database: ChEA3 tissue library, all tissues
Content: genes co-expressed with the factor in samples of this tissue

Co-expressed genes (300):
ZNF287, SCNN1G, RP11-111M22.2, ZBTB8B, HNRNPA1P54, U40455.1, TRIM73, WTIP, C2orf92, RP11-307A17.2, SAG, ZNF8, ZNF382, ZNF26, MYCBPAP, AP4S1, CATSPERG, YWHAQP5, CA5A, ZNF793, ASB3, CCDC122, SMIM35, MCF2L2, ZNF891,
ZNF713, HYKK, RP11-15G8.1, RP5-1000K24.2, PCDHB1, SPATA6L, OLA1P3, INTU, KB-1980E6.2, ZNF431, CFAP97D1, PKD1L2, RNFT2, USHBP1, HTN1, ADAMTSL3, ZNF419, FOXL2NB, ZBTB8A, PACRGL, TMEM213, FAM228B, AC156455.2, ZNF347, CLN5,
RP11-153M7.3, TCF23, PGBD4, MEIOC, SHISA9, PDE6A, CFAP69, TMEM212, ATP1A4, SLC35E3, ZNF527, DDX59, ZNF667, PCDHA4, ZC3H11D, HCAR1, ZNF529, C2orf81, ZNF556, CFAP92, RP11-484L7.2, RP11-566K19.12, ZNF814, STPG1, ZNF674,
CRACR2A, GSTO2, ZNF587, RSKR, RP11-10O17.1, FAM221A, DMAC2L, RP11-44D5.1, TAF8, ACOT11, ZNF791, RILPL1, POU5F2, P2RX5-TAX1BP3, ASPA, RP11-617J18.1, ZKSCAN3, RP11-124L9.2, OR4A14P, KIAA2012, FRK, ZNF557, C12orf76, CDKL5, GRAMD4P3,
PDZD7, TRNAU1AP, LRRC57, ZNF714, CRX, ZNF19, PRDM5, KCNG4, MOGAT3, ELOCP33, INO80C, ZNF826P, RPS6KA5, PAAF1, RP11-14I17.1, OPRD1, FAM186A, RP11-286N22.8, KIAA1328, PPIL3, ZNF470, BTBD7P1, HINFP, DAAM1, C4orf36,
WDPCP, HELB, ZNF397, RP11-169L17.3, ZNF70, RPAP2, SHOX, SLC25A16, MBD5, PGM5P2, RP11-455G16.1, POLN, IZUMO1, FBXO48, AC110926.4, KIR3DX1, MORN3, GNRHR2, MPLKIP, TMEM192, ZNF785, ZNF483, NPFFR1, ZNF383, TFAP4,
ZNF121, GTF2IRD2, OR7D2, LINC02210, FAM153CP, GPALPP1, ZNF559, SLC9A4, CCDC169, CCDC30, SEC14L6, IL17A, GRM6, IZUMO2, METTL21A, ERCC4, ZNF568, ZNF570, SLC19A4P, PXYLP1, CYP27C1, ZNF320, RPLP0P2, LRTM1, SLC36A2,
CTD-2521M24.4, TOGARAM2, ADGRD2, PCDHB13, ARHGAP28, UBXN2A, ZDHHC15, FAM153B, RGPD5, C5AR2, SPATA17, RP11-567M21.3, MPV17L, MYO15A, ODF2L, ZNF627, GLB1L3, AC006116.13, RP11-229P13.2, RP11-586D19.1, SUGT1, TADA2A, ALG14, LRRC37A3, CTD-2206N4.4,
FBXL20, CYB5R5, ZNF788P, FASTKD2, CYSLTR1, TSLIG3C, PIAS2, ZNF385C, ZNF566, TMEM68, ZNF665, AC073065.3, ZNF66, ATP6V0A2, F2RL3, MIPOL1, CEP43, ZNF850, NCMAP, FTO, CRYBB2P1, PCDHGA8, NPIPB4, SPMIP5, RP11-551L14.4,
TMEM191C, FSIP2, SCAI, VN1R2, FAM227A, ZNF43, AC009967.3, ORC4, DDX50P1, LRRC37A9P, ABCB9, ZNF100, ZNF774, CHST12, SCLY, XPNPEP3, TRIM72, BEX5, ZNF264, CTC-281F24.3, RP11-74M13.4, RO60, CRPPA, SMIM31, NXNL2,
FAM241A, RP11-266L9.1, MTFMT, ZNF549, CMB9-22P13.1, ZNF273, C15orf40, CEP112, ZNF675, ZC3H8, VENTX, CIBAR1P2, GPLD1, MTRFR, RP11-339B9.1, ZNF442, ABHD1, LRCH3, RAD51D, CRYZL1, HEATR4, USP8, ASB18, EFCAB3, CYP3A43,
AC000367.1, C2CD3, MIXL1, TIGD1, CCDC38, TRMT10B, ZBTB25, DYNAP, TSPAN10, REXO1L1P, XRCC2, GLRA3, DIABLO, YIPF4, ZNF99, CCDC90B, MARVELD2, SLC14A2, TYW5, SBF2, TRBV30, SCRG1, MMS22L, ZNF611, UBE2Q2P1
